# RPS6KB1 (ribosomal protein S6 kinase B1)

Organism: Homo sapiens
Source: KEA3, PhosD.All library
Content: substrates predicted by PhosD

Predicted substrates (802):
CLTCL1 HCLS1 NCBP1 NR2F1 MAPK13 HSPBP1 RBM41 SOS1 TP53BP2 ARRB1 PPARG KLC1 LSR TTC5 QKI BRCA1 INSR UBTF RAC1 FYN FGR RXRA FKBP8 PREX2 DEK
RBMY1F RIN2 DOK2 ZBTB16 HNRNPA1L2 GSK3B STK36 TEC RBBP6 FES AHRR MYLK ABI1 HSF1 ULK1 ALYREF SAMSN1 IKBKE HNRNPR MAFF SMARCC2 RAB7A GRK2 CLTC HLA-DRB5
PARD6G PRKAA2 EPAS1 TBK1 RCHY1 DVL2 CHKA PRKDC XBP1 RLIM CHEK2 AHR RPS6KA5 HNRNPK SGK1 IGF2BP1 SOX2 LIMA1 PCBP2 MARK3 XIAP PXN MDM4 CDK1 PDZD11
PTPN14 KPNA2 ZNF676 EWSR1 TJP1 CDC42 PIAS4 CTNNBL1 SRGAP2 THRB KANK1 FMNL1 KIF1B SH3KBP1 MAP3K2 RPL23A ZNF160 COPG1 PPP2R1A NLK FHL2 SLAMF7 MAP3K1 WDFY3 TFE3
RAPGEF2 VDR USF1 SMAD2 USP49 RAP1A CSNK1A1 PACSIN3 TCF3 G3BP1 RBMY1A1 RET ACLY IL4R G3BP2 WASL TRAF3 PHF10 MAFB MAPK9 RBM48 STOM TP63 MDC1 SGK3
SMAD3 CAND1 GSK3A RALY RPS6KA3 PTK2 ZBTB1 KRIT1 SPTBN1 TFAP4 NR2F2 CDK2 SMARCE1 INPP5D ANKZF1 MLX DOK1 NR1I2 JUP RNF31 ITSN2 RAF1 TLK1 LZTR1 SMAD1
FMR1 MAFG NCK2 AKAP13 ZNF398 RBM38 ARID1A EIF4G1 CHD4 GRAP2 MYLK2 CTNNB1 USP9X NFKBIA H1-3 AKT2 MTOR CUL5 ZIC2 PRKCD PRKACA HAND1 SNX27 GRIP1 MAST2
STUB1 CDKN2A KSR1 PRDM2 TRIM24 CREB1 VASP MAPK12 GRB10 CDK8 NTRK1 MAP4K1 SYMPK MXD1 RBM28 STRADA PML FEM1B ABLIM1 PA2G4 GIT2 CRKL BCR TP53 HNRNPA1
SRPK2 RAB11A SHROOM2 FLNB DPF2 NSD2 FUS HNRNPD RIPK2 TRIP10 CDK9 STAC CUL1 CAMK1 SP2 ARNT DNM2 SH2D4A SKP1 RELB FKBP5 KPNB1 PDCD4 AURKA NXT1
CRMP1 ICAM1 STAT3 GHR EPB41L5 ARF5 PPP1R8 GRB14 RBCK1 TTI1 XRCC6 PLAGL2 NR3C1 NR2F6 CSNK2A1 ARF6 IGF1R PTK2B MELK SYNJ2BP HNRNPF MAST3 MAPK10 NOLC1 NCK1
STOML2 VCAM1 E2F2 HLCS NCBP3 SH3GL2 TRRAP SH2D1A AKT1 EIF4G3 LATS1 HSF2 COPE TIAM1 KDM1A NCOA1 NCBP2 CYTH3 TRIB2 CAMK2G SH3PXD2A SIK2 SYNJ2 YWHAE TIA1
CDK16 RPS6KB2 IGSF8 CHD3 PLK1 EIF3E HIVEP2 APC SGTA ELAVL1 LARP1 CSK RNF40 HNRNPM IRF7 MAP2K1 JAK1 PDLIM1 RBMX RDX HIF1A HMGB1 ASAP2 SGSM3 ZBTB25
ACACB PRP4K AFAP1L1 HNRNPUL1 COP1 SORBS2 PTPN6 RBM7 FKBPL NCOA3 PIAS2 FHL1 CBL TNK2 KDM6B NXF1 RNF185 BIRC2 NEDD9 EPB41 PTPN13 TNIK DYRK1A DIDO1 CEBPB
CD2AP NFKB2 MAPK7 HLA-DRA PPP1R13B PRKACG NCOA2 MARK4 PRKCZ CRK CAD CEP43 BRAF MAPKAPK2 ZNF512B KPNA3 ARID5A PCGF2 STRADB IRS2 REM1 SF3B1 PGR NR0B1 AKAP1
WT1 UPF3B ARRB2 MYBBP1A STAT1 SSBP3 SP100 PAK1 TRIM21 RRP12 NR0B2 PRMT2 JUND MAPKAPK5 NOTCH1 NR1H4 NXPE4 PPP2R1B SOS2 BIN1 PARN PRKCI ECT2 TRIM8 UNC45A
TFDP2 MST1R ITSN1 ZNF346 THRA CAMKK2 ZIC1 NUCLEOLIN TAF2 SAFB2 HIPK2 CUL7 LRRK1 SMAD4 ERG PTPN11 EGFR SRMS AKAP8 PIK3R3 ARID1B HNRNPA2B1 EEF2K RARA EEA1
GTF2H1 PIK3R1 GSS LGALS3BP MAPK3 CDK11B HNRNPA3 U2SURP MARK1 CYTH2 LIMS1 OSBPL3 NOS1 JUN FOXO1 BARD1 KHDRBS3 CAMK2D SNRPA IRS1 MAP3K3 PRKCG PREX1 LCK UACA
RBFOX2 TOMM70 DAB2 SORBS3 SRSF9 HLA-DRB4 FGD1 RGS3 ZBTB17 ZNF366 YWHAG CREM BCL3 KLF5 MET PAK6 UHRF1 KCTD5 SH3BP4 ANKHD1 SCAF4 E2F1 HSF4 HLA-DRB1 CLASP2
DNM1 BCL6 KAT6A CAMK4 YWHAZ TRIM59 RFX4 PPP5C PABPC1 MYOD1 SOCS1 CACNB2 PLCG1 RAN RERE GRK5 POLDIP3 TBP FLNA SHANK2 FOXO3 PARD3 MAFK MAPK14 CTNND1
AR KCNJ12 NFE2L1 ATXN10 PTBP1 ARAF TAOK2 TRA2B ASB2 CHUK TBC1D4 PDPK1 MAP3K10 ARID2 NFATC1 DDR1 DOK3 LYN PRKAA1 BAIAP2 PHB1 PBRM1 SRSF3 XPO1 CSNK2A2
STK11 GTPBP4 SPTAN1 RPA2 BCAR1 PRPF6 RBM14 RPS6KA1 RPS3 PPP1R16A SCRIB FER YES1 EEF2 JUNB HAND2 PTPRF ERBB2 DDIT3 ILK DYRK1B TRIP6 CAB39L IKZF1 MEX3B
PIAS3 MYCL SUZ12 KPNA4 ZBTB4 NR2C1 ISL1 NSD1 ARNT2 TRIM32 SYK RBM39 BAZ1B PFAS HDAC6 VAV1 MAPK8 STAT2 HNRNPCL1 EIF5 EIF4B KLC3 IKBKB GRB2 PHB2
ATF2 HNRNPC SRSF7 KLC4 CUL4B FN1 SRSF5 SPOP CIRBP RASAL3 TCOF1 SYNGAP1 STK38 HLA-DRB3 CUL3 PPARGC1A RHOA CEBPA RPS6KB1 UBE4B FLNC EIF3B ASB14 JAK2 EFTUD2
MAX RASA1 CBLB GATA1 ROCK1 HCK IRS4 MMS19 NUMB TRIM28 PRKCA PPID STIP1 FHL3 RNF14 PATZ1 PPP2R5A YWHAH BMI1 REST PPP1R9B ASAP1 CTTN IFNAR1 MKNK2
PDLIM4 MATR3 ANKRD28 ASB17 AHNAK FOXO4 PRKACB ARHGDIA ZNF839 RNF2 TOPORS PPP1R9A RAP1B NONO DAB2IP PKP2 HNRNPH1 IRF3 PPP1R13L ITK MAP3K5 TRIP12 BATF3 HNRNPL MKI67
PCBP1 CCAR1 RBM10 USP20 ZYX CTNND2 SMG1 ATF1 RAC3 SRSF4 NR2C2 MYCN NHERF2 SFN PRKCQ IPO8 SNRK CPSF6 SP3 SAFB WNK1 CTTNBP2 RELA ESRRA LMO4
KHDRBS1 EHMT2 RBM42 TRAF6 PRMT3 TRIM25 SRSF2 RPS24 CDK6 SCYL2 IL16 KIF1C TBC1D1 SRC KIF1A YWHAQ ESR2 PIK3CB RPAP3 LRRK2 LMO7 BTK MTHFSD E2F4 RHEB
ABL2 VAV3 RHEBL1 U2AF2 SP1 TBL1XR1 ARHGEF2 WAS APBB1 ARHGEF15 IRF2 SYNCRIP KDM4B MAP3K7 RIN3 IVNS1ABP PAK2 UPF2 KMT2D CAMK2A SREK1 METAP2 MAPKAPK3 PIK3CA TRAF4
TP73 BIRC3 SRSF6 SMARCC1 KBTBD7 NUAK1 STAT5A CD79A NOXA1 TARDBP ABL1 MAPK1 ACACA FLRT3 SF3A2 RRAD KIT SHC1 EIF3C PASK SF1 SYN1 NFKBIE GLI1 CAMK1D
ATM RUNX3 KIR3DL1 RBM23 RIPK1 CLASP1 EIF3A RIPK3 RICTOR MSL2 NR4A1 ARF1 NXT2 LIMK1 PLEKHO2 AFDN KLF1 DEPTOR ING1 CAB39 MARK2 SIK1 FOS CBLC PIK3R4
RPTOR IRF5 TRAF2 CUL2 SRPK1 PSMD2 KCNA2 CPS1 RBX1 TSC2 SREBF1 RANBP9 PABPN1 TYK2 JAK3 ZSCAN18 ARF4 CDK4 NEK6 KHDRBS2 KLC2 PTPRU UBQLN1 GAB2 NFKB1
MNAT1 YWHAB CBLL1 PIK3R2 ZDHHC17 RBM8A RBM4 GATA4 RIN1 FKBP4 HNRNPAB DAXX SRSF1 CDK14 KDM5A ALK MYC MAP3K14 ESR1 CDK7 PIAS1 PLD2 ANKRD11 PAK4 HNRNPA0
CD28 CDK18
